Gene set: RNF123
Species: Homo sapiens
Database: Harmonizome dataset NURSA Protein-Protein Interactions
Description: ring finger protein 123. The protein encoded by this gene contains a C-terminal RING finger domain, a motif present in a variety of functionally distinct proteins and known to be involved in protein-protein and protein-DNA interactions, and an N-terminal SPRY domain. This protein displays E3 ubiquitin ligase activity toward the cyclin-dependent kinase inhibitor 1B which is also known as p27 or KIP1. [provided by RefSeq, Feb 2012] (NCBI Entrez Gene Database, 63891)
Link: http://www.ncbi.nlm.nih.gov/gene/63891
Set type: interacting protein
Association: protein-protein associations by co-occurrence of proteins in complexes recovered using IP-MS
Measurement: protein complex by immuno-precipitation followed by mass spectrometry

Genes (4):
- LRRC10 (leucine rich repeat containing 10)
- PRSS55 (serine protease 55)
- IFT172 (intraflagellar transport 172)
- PTEN (phosphatase and tensin homolog)
